GO term: positive regulation of muscle atrophy
Species: Gallus gallus
Database: Gene Ontology annotations
Description: Any process that activates or increases the frequency, rate or extent of muscle atrophy.
Identifier: GO:0014737
Parent terms: is a regulation of muscle atrophy; is a positive regulation of muscle adaptation
Regulates: positively regulates muscle atrophy
Aspect: biological process
Evidence codes: IEA electronic annotation; ISS sequence or structural similarity

Genes annotated directly (2):
- A0A8V0YNK0: involved in, IEA
- MYOG (myogenin): involved in, IEA; ISS
